Glycogen biosynthesis (GLYCB)
Drosophila melanogaster, FlyBase metabolic pathways

Identifier: FBgg0002041
Parent terms: subgroup of Carbohydrate metabolism (CARMET)

Members (5):
- UGP (UDP-glucose pyrophosphorylase)
- Glys (Glycogen synthase)
- Gyg (Glycogenin)
- Pgm1 (Phosphoglucose mutase 1)
- AGBE (1,4-Alpha-Glucan Branching Enzyme)
